Organism: Homo sapiens
Source: Gene Ontology annotations
Aspect: molecular function
Evidence codes: IBA biological aspect of ancestor; IDA direct assay

Genes annotated directly (3):
- MAF1 (MAF1 negative regulator of RNA polymerase III): enables, IDA PMID:20233713
- MTOR (mechanistic target of rapamycin kinase): enables, IDA PMID:20233713
- GTF3C2 (general transcription factor IIIC subunit 2): contributes to, IBA

GO term: RNA polymerase III type 1 promoter sequence-specific DNA binding
Binding to a sequence of DNA that is a part of a type 1 promoter that controls transcription by RNA polymerase III. Type 1 promoters are found in 5S rRNA genes, downstream of the transcription start site within the sequence of the mature RNA, and require TFIIIA for recognition.
Identifier: GO:0001002
Parent terms: is a RNA polymerase III cis-regulatory region sequence-specific DNA binding; is a 5S rDNA binding
